fatty acid beta-oxidation
Dictyostelium discoideum, Gene Ontology annotations

A fatty acid oxidation process that results in the complete oxidation of a long-chain fatty acid. Fatty acid beta-oxidation begins with the addition of coenzyme A to a fatty acid, and occurs by successive cycles of reactions during each of which the fatty acid is shortened by a two-carbon fragment removed as acetyl coenzyme A; the cycle continues until only two or three carbons remain (as acetyl-CoA or propionyl-CoA respectively).

Identifier: GO:0006635
Parent terms: is a fatty acid catabolic process; is a fatty acid oxidation
Child terms with annotated genes: fatty acid beta-oxidation using acyl-CoA dehydrogenase (3); fatty acid beta-oxidation using acyl-CoA oxidase (9)
Aspect: biological process
Evidence codes: IBA biological aspect of ancestor; IEA electronic annotation; ISS sequence or structural similarity

Genes annotated directly (5):
- abcD1 (ABC transporter D family protein): involved in, ISS; IBA
- DDB_G0271340 (acyl-CoA oxidase): acts upstream of or within, ISS | involved in, IEA
- DDB_G0274585 (hypothetical protein): acts upstream of or within, ISS | involved in, IEA; IBA
- echs1 (enoyl Coenzyme A hydratase, mitochondrial): involved in, IBA; IEA
- mfeA (hypothetical protein): involved in, IBA; IEA

Genes annotated directly: involved in, IEA (7):
ech1 acoA DDB_G0289993 DDB_G0286669 DDB_G0270990 DDB_G0288735 DDB_G0277477

Genes annotated directly: involved in, IBA (9):
- abcD2 (ABC transporter D family protein)
- abcD3 (ABC transporter D family protein)
- auh (enoyl-CoA hydratase/isomerase domain-containing protein)
- DDB_G0271866 (hypothetical protein)
- DDB_G0274339 (3-ketoacyl-CoA thiolase)
- DDB_G0282341 (hypothetical protein)
- DDB_G0289147 (hypothetical protein)
- DDB_G0293354 (enoyl Coenzyme A hydratase, cytosolic)
- mfeB (hypothetical protein)

Further genes annotated to more specific terms (5):
- DDB_G0276065 (acyl-CoA oxidase)
- DDB_G0276245 (acyl-CoA oxidase)
- etfa (electron transfer flavoprotein alpha subunit)
- etfb (electron transfer flavoprotein beta subunit)
- gcdh (glutaryl-CoA dehydrogenase)
